# limb interdigital region mesenchyme

Organism: Mus musculus
Source: Alliance of Genome Resources curated wild-type expression
Aspect: anatomical structure

Genes expressed here (32):
- Hoxa5 (homeobox A5): (TS20, RNA in situ) PMID:10030592
- Jazf1 (JAZF zinc finger 1): (TS21, RNA in situ) PMID:15509224
- Pomc (pro-opiomelanocortin-alpha): (TS25, immunohistochemistry) PMID:29316344
- Trp53inp2 (transformation related protein 53 inducible nuclear protein 2): (TS20, RNA in situ) PMID:17238154
- Mkx (mohawk homeobox): (TS20, RNA in situ) PMID:16824806
- Msx2 (msh homeobox 2): (TS20, RNA in situ) PMID:9268572
- Ntmt1 (N-terminal Xaa-Pro-Lys N-methyltransferase 1): (TS21, RNA in situ) PMID:39349721
- Bmp7 (bone morphogenetic protein 7): (TS23, RNA in situ) PMID:7605753; (TS20, RNA in situ) PMID:7605753
- Mmp11 (matrix metallopeptidase 11): (TS21, RNA in situ) PMID:7743938
- Irx5 (Iroquois homeobox 5): (TS21, RNA in situ) PMID:10926765
- Creb5 (cAMP responsive element binding protein 5): (TS21, RNA in situ) PMID:15509224
- Akr1a1 (aldo-keto reductase family 1, member A1): (TS21, RNA in situ) PMID:10842086; (TS20, RNA in situ) PMID:10842086
- Negr1 (neuronal growth regulator 1): (TS21, RNA in situ) PMID:39349721
- Msx1 (msh homeobox 1): (TS20, RNA in situ) PMID:9268572
- Lsamp (limbic system-associated membrane protein): (TS21, RNA in situ) PMID:39349721
- Bmpr1a (bone morphogenetic protein receptor, type 1A): (TS21, RNA in situ) PMID:24098149
- Hoxa13 (homeobox A13): (TS20, RNA in situ) PMID:15342482
- Opcml (opioid binding protein/cell adhesion molecule-like): (TS21, RNA in situ) PMID:39349721
- Pclaf (PCNA clamp associated factor): (TS20, RNA in situ) PMID:16815099
- Rdh10 (retinol dehydrogenase 10 (all-trans)): (TS20, RNA in situ) PMID:17849458; (TS24, RNA in situ) PMID:17849458; 1 more
- Dkk1 (dickkopf WNT signaling pathway inhibitor 1): (TS21, RNA in situ) PMID:10559490; (TS20, RNA in situ) PMID:12413903; 1 more
- Ntmt2 (N-terminal Xaa-Pro-Lys N-methyltransferase 2): (TS21, RNA in situ) PMID:39349721
- Dkk2 (dickkopf WNT signaling pathway inhibitor 2): (TS20, RNA in situ) PMID:10495270
- Dkk3 (dickkopf WNT signaling pathway inhibitor 3): (TS20, RNA in situ) PMID:10495270
- Irx3 (Iroquois related homeobox 3): (TS21, RNA in situ) PMID:10926765
- Tmem26 (transmembrane protein 26): (TS20, RNA in situ) PMID:21980401
- Wrnip1 (Werner helicase interacting protein 1): (TS23, RNA in situ) PMID:21267068
- Psmc2 (proteasome (prosome, macropain) 26S subunit, ATPase 2): (TS20, RNA in situ) PMID:9107682
- Gli3 (GLI-Kruppel family member GLI3): (TS20, RNA in situ) PMID:20426846
- Efnb3 (ephrin B3): (TS20, RNA in situ) PMID:8808709
- Igf2bp1 (insulin-like growth factor 2 mRNA binding protein 1): (TS20, knock-in reporter) PMID:15121863
- Ccdc88a (coiled coil domain containing 88A): (TS20, RNA in situ) PMID:15882442

Further genes annotated to more specific terms (69):
- Adamts5 (ADAM metallopeptidase with thrombospondin type 1 motif 5)
- Aldh1a2 (aldehyde dehydrogenase family 1, subfamily A2)
- Bambi (BMP and activin membrane-bound inhibitor)
- Bmp2 (bone morphogenetic protein 2)
- Bmp4 (bone morphogenetic protein 4)
- Bmpr1b (bone morphogenetic protein receptor, type 1B)
- Ccn1 (cellular communication network factor 1)
- Ccn4 (cellular communication network factor 4)
- Cdh5 (cadherin 5)
- Ctnnb1 (catenin beta 1)
- Dach1 (dachshund family transcription factor 1)
- Dbx2 (developing brain homeobox 2)
- Dcc (DCC netrin 1 receptor)
- Dync1i2 (dynein cytoplasmic 1 intermediate chain 2)
- Fap (fibroblast activation protein)
- Galnt9 (polypeptide N-acetylgalactosaminyltransferase 9)
- Gas1 (growth arrest specific 1)
- Gas2 (growth arrest specific 2)
- Gdf11 (growth differentiation factor 11)
- Gdf5 (growth differentiation factor 5)
- Gli2 (GLI-Kruppel family member GLI2)
- Hmgn1 (high mobility group nucleosomal binding domain 1)
- Hoxa11 (homeobox A11)
- Hoxd13 (homeobox D13)
- Id1 (inhibitor of DNA binding 1, HLH protein)
- Id2 (inhibitor of DNA binding 2)
- Id3 (inhibitor of DNA binding 3)
- Igfbp2 (insulin-like growth factor binding protein 2)
- Igfbp3 (insulin-like growth factor binding protein 3)
- Irx6 (Iroquois homeobox 6)
- Klf6 (Kruppel-like transcription factor 6)
- Lrrtm1 (leucine rich repeat transmembrane neuronal 1)
- Mecom (MDS1 and EVI1 complex locus)
- Meis2 (Meis homeobox 2)
- Mical3 (microtubule associated monooxygenase, calponin and LIM domain containing 3)
- Ndrg3 (N-myc downstream regulated gene 3)
- Nell2 (NEL-like 2)
- Osr1 (odd-skipped related transcription factor 1)
- Pcsk6 (proprotein convertase subtilisin/kexin type 6)
- Por (cytochrome p450 oxidoreductase)
- Prickle1 (prickle planar cell polarity protein 1)
- Rara (retinoic acid receptor, alpha)
- Rarb (retinoic acid receptor, beta)
- Rbp1 (retinol binding protein 1, cellular)
- Rgcc (regulator of cell cycle)
- Robo2 (roundabout guidance receptor 2)
- Ror2 (receptor tyrosine kinase-like orphan receptor 2)
- Sall1 (spalt like transcription factor 1)
- Sgk1 (serum/glucocorticoid regulated kinase 1)
- Slit2 (slit guidance ligand 2)
- Slit3 (slit guidance ligand 3)
- Sostdc1 (sclerostin domain containing 1)
- Stambpl1 (STAM binding protein like 1)
- Tbx2 (T-box 2)
- Tbx3 (T-box 3)
- Tbx5 (T-box 5)
- Tmem119 (transmembrane protein 119)
- Tns3 (tensin 3)
- Ube2i (ubiquitin-conjugating enzyme E2I)
- Unc5b (unc-5 netrin receptor B)
- Unc5c (unc-5 netrin receptor C)
- Vps26b (VPS26 retromer complex component B)
- Wif1 (Wnt inhibitory factor 1)
- Wnt2b (wingless-type MMTV integration siteWNT)
- Wnt4 (WNT family member 4)
- Wnt5a (WNT family member 5A)
- Wt1 (WT1 transcription factor)
- Zeb1 (zinc finger E-box binding homeobox 1)
- Zic5 (zinc finger protein of the cerebellum 5)

Identifier: EMAPA:32609
Parent terms: is a limb mesenchyme; part of limb interdigital region
Child terms with annotated genes: forelimb interdigital region mesenchyme (68); hindlimb interdigital region mesenchyme (46)
